# GHITM

Organism: Homo sapiens
Source: miEAA, miRTarBase mature

microRNAs (43):
hsa-miR-30c-1-3p, hsa-miR-23b-3p, hsa-miR-3689c, hsa-miR-3913-5p, hsa-miR-5699-5p, hsa-miR-1913, hsa-miR-3189-5p, hsa-miR-636, hsa-miR-6513-5p, hsa-miR-484, hsa-miR-30b-3p, hsa-miR-509-5p, hsa-miR-1273h-5p, hsa-miR-3159, hsa-miR-6807-3p, hsa-miR-30c-2-3p, hsa-miR-450a-1-3p, hsa-miR-5700, hsa-miR-887-5p, hsa-miR-374b-5p, hsa-miR-324-3p, hsa-miR-448, hsa-miR-4686, hsa-miR-31-5p, hsa-miR-509-3-5p,
hsa-miR-8085, hsa-miR-18a-3p, hsa-miR-3689a-3p, hsa-miR-5002-5p, hsa-miR-3689b-3p, hsa-miR-6878-5p, hsa-miR-92a-3p, hsa-miR-217-5p, hsa-miR-6780a-5p, hsa-miR-155-5p, hsa-miR-6788-5p, hsa-miR-6731-5p, hsa-miR-4758-3p, hsa-miR-4418, hsa-miR-3122, hsa-miR-218-5p, hsa-miR-6779-5p, hsa-miR-6867-5p
